Organism: Homo sapiens
Source: ChEA3 tissue library, muscle
Content: genes co-expressed with the factor in samples of this tissue

Co-expressed genes (300):
RNF13, CLEC2B, OSER1, CASP1, NCK1, IMMP2L, LIPT1, CDADC1, KBTBD3, CCDC174, ZNF438, SQOR, APOL3, CALCOCO2, CRBN, CEP63, DHRS7B, ARL14EP, EMC3, BTN3A1, SUPV3L1, HELQ, CCDC28A, CGRRF1, PEX12,
CCDC25, CYSTM1, DNAJC19, MCEE, CNOT4, CWF19L2, ZNF565, MPPE1, TOMM7, NUB1, CWC25, PLAAT3, WBP4, HMGCL, RWDD1, THAP1, MRPS17, GTPBP8, IGIP, NMI, SCNM1, CDC26, SMIM11B, EBAG9, FARS2,
TANK, TAOK3, TRAPPC2B, GBP2, GOLPH3L, NDUFS4, TTC1, APOOL, TNFSF13B, DMGDH, SLC25A26, XPA, STX8, LDAF1, MRPL40, ELP4, CEP20, COX17, LACTB2, ZBTB38, ANAPC10, CARD16, SPESP1, AK6, GALK2,
LYPLAL1, KLHDC1, OXSM, MTIF3, COMMD9, ABRAXAS2, NKAPL, CLIP4, PCGF1, ZNF350, CRIPT, CCDC59, PEX2, PTER, CDC40, MRPL33, TATDN3, HSBP1L1, RUFY1, FMC1, MRPS18C, IL15RA, NKIRAS1, PIGP, FAM204A,
SYF2, GLRX2, PTRH2, MMAA, TNFSF10, GPATCH1, DHRS7, C9orf78, UFSP2, EMC2, HLA-E, NR3C1, PPID, ZCRB1, RPF2, RBM48, FAM161B, LMBRD1, APOL1, SRFBP1, ADPRM, AL592183.1, PLAAT4, ZNF25, SDAD1P1,
BPGM, GTF2H5, CDKL3, EAPP, MRPS10, PEX11A, RP11-318K12.3, ANXA7, MRPL44, BTN3A2, NDUFA7, LY96, TRMO, ZFYVE9, UTP11, MIA2, EIF1AY, RPP30, PHAX, TOR1AIP1, HSPBAP1, CTB-55P19.1, SLU7, IFNGR1, ISY1,
NMRK1, NDUFAF7, BHLHE41, NPM1P40, GIN1, TMEM140, ZNF181, CNST, ZCWPW2, MBNL2, TXNL1, RP4-641G12.3, DOK5, RPL21P18, ETFBKMT, SLC15A4, RWDD2B, METTL5, LACTB, SAYSD1, ISCU, TAPBPL, KCNJ2, OMA1, SELENOK,
CTD-3193K9.1, SLC66A1LP, UBA52P5, EXOSC7, MNAT1, RPSAP20, RP11-302B13.1, NOC3L, ARHGAP19-SLIT1, RPS4XP4, SYS1, RP11-1042B17.1, TMEM60, NDUFC1, SLIRP, BMPR1B, AC145212.1, DNAAF10, STX17, PLEKHF1, KRT10-AS1, NDUFAF2, OARD1, SDCCAG8, RP11-378J18.6,
RIDA, VSIG10, RNF34, MRPL57, ZRSR2, RPL21P44, CBLL1, IGBP1, RP11-235D19.2, MTRF1, PNRC1, ANXA2R, RPS27P23, RPL7P6, PIERCE2, RPP38, BLVRA, CIRSR, CEBPB, ZNF830, CISD1, BRF2, AC108059.2, AC144530.1, RP11-25I15.1,
RP11-572P18.1, LRRC28, COX14, MED7, RPL34P1, RP11-632K20.7, RP11-496H15.2, TMBIM4, PTCD2, RNLS, TMEM35B, SNRNP27, ATG14, RP11-49K24.6, ERMARD, CCDC126, MBP, NRBF2, RPL31P7, RPL12P10, EMC4, BTN3A3, CTC-209L16.1, COA8, BKGD,
RPL18AP3, SMARCA2, CHURC1, APIP, CTC-498M16.3, MITD1, LSM3, IFT46, EIF3KP2, MRPL21, RP1-199H16.6, TAF12, WHAMM, HLA-DMA, TVP23C, GLRX, LRIF1, AC104306.1, RP11-415I12.1, CZIB, RPL21P10, RP11-389O22.4, RPLP1P6, RPL35AP33, RNF114,
RP11-305M3.2, AC104843.4, AP000797.1, RP11-366M4.1, CTD-2014B16.2, RP11-624L12.1, RPL31P3, TRIP11, CX3CR1, HACL1, RPL36AP40, LRRC69, RP5-849H19.2, RP11-466H18.1, DEMA1, CREBRF, RP11-77G22.2, MRPL27, RPL34P6, CTD-3236F5.1, NACA3P, LIAS, RPL34P31, MRPL20, BROX

Transcription factor: IRF2 (interferon regulatory factor 2)
